Organism: Xenopus tropicalis
Source: Gene Ontology annotations
Aspect: molecular function
Evidence codes: IEA electronic annotation

Genes annotated directly (1):
- cry-dash (cryptochrome DASH): enables, IEA

Further genes annotated to more specific terms (2):
- LOC100144974
- XB5887600 (provisional ortholog of cryptochrome circadian regulator 1)

GO term: DNA photolyase activity
Catalysis of the repair of a photoproduct resulting from ultraviolet irradiation of two adjacent pyrimidine residues in DNA.
Identifier: GO:0003913
Parent terms: is a carbon-carbon lyase activity; is a catalytic activity, acting on DNA
Child terms with annotated genes: deoxyribodipyrimidine photo-lyase activity (3)
